PMC2944809 F5
Homo sapiens, Enrichr library PFOCR Pathways 2023

Study: PMC2944809
Set type: genes read from a pathway figure of a published paper
Resource: https://pfocr.wikipathways.org/

Genes (9):
SRF, JAK2, TRAF2, STAT3, MAP2K3, TBK1, A2M, TNF, TLR4
